Organism: Mus musculus
Source: miEAA, miRPathDB GO Biological process mature

microRNAs (4):
mmu-miR-133a-3p, mmu-miR-133b-3p, mmu-miR-291a-5p, mmu-miR-291b-5p

microRNA set: anterior/posterior pattern specification
